# regulation of cell adhesion mediated by integrin

Organism: Drosophila melanogaster
Source: Gene Ontology annotations
Aspect: biological process
Evidence codes: IGI genetic interaction; IMP mutant phenotype

Any process that modulates the frequency, rate, or extent of cell adhesion mediated by integrin.

Genes annotated directly (2):
- Tig (Tiggrin): involved in, IGI with Pgant3 PMID:18835818
- Pgant3 (Polypeptide N-Acetylgalactosaminyltransferase 3): involved in, IMP PMID:18835818

Further genes annotated to more specific terms (2):
- Osi17 (Osiris 17)
- by (blistery)

Identifier: GO:0033628
Synonyms: regulation of cell adhesion mediated by integrin complex
Parent terms: is a regulation of cell adhesion
Regulates: regulates cell adhesion mediated by integrin
Child terms with annotated genes: positive regulation of cell adhesion mediated by integrin (2); regulation of cell-cell adhesion mediated by integrin (2)
